Organism: Homo sapiens
Source: Harmonizome dataset GO Biological Process Annotations 2023
Set type: biological process
Association: gene-biological process associations from curated gene annotations
Measurement: association by literature curation

Genes (7):
- ALDH1A1 (aldehyde dehydrogenase 1 family member A1)
- APBB2 (amyloid beta precursor protein binding family B member 2)
- CHMP4A (charged multivesicular body protein 4A)
- FOXC1 (forkhead box C1)
- GCNT2 (glucosaminyl (N-acetyl) transferase 2 (I blood group))
- STK39 (serine/threonine kinase 39)
- VPS13B (vacuolar protein sorting 13 homolog B)

Gene list: maintenance of lens transparency
A homeostatic process in which the lens is maintained in a highly refractive, transparent state to allow for optimal focusing of light on the retina. (Gene Ontology, GO_0036438)
Link: http://amigo.geneontology.org/amigo/term/GO_0036438
